hemorrhagic cystitis
Xenopus tropicalis, Alliance of Genome Resources disease annotations

A cystitis that is characterized by dysuria, hematuria and hemorrhage located in the lower urinary tract.

Identifier: DOID:0050859
Parent terms: is a cystitis
Evidence codes: IEA electronic annotation

Associated genes (1):
- gsr (glutathione reductase): marker via orthology, IEA based on Gsr (Rno)
